# H3K4me2 endothelial cell of umbilical vein hg19

Organism: Homo sapiens
Source: Enrichr library ENCODE Histone Modifications 2015
Set type: genes marked by a histone modification in a cell type, from ChIP-seq
Resource: http://genome.ucsc.edu/ENCODE/downloads.html

Genes (2000):
ABAT, ABCA8, ABCC3, ABCD1, ABCG2, ABHD1, ABHD11, ABHD12B, ABL2, ABTB1, ACAD8, ACADS, ACAP3, ACAT2, ACOT12, ACOT8, ACTC1, ACTG1, ACTR3C, ACTRT3, ACVR1C, ACVR2A, ADA, ADAM23, ADAM33,
ADAMTS20, ADAMTS5, ADAMTSL4, ADAT2, ADGB, ADGRF5, ADGRV1, ADH4, ADH5, ADISSP, ADK, ADORA2A-AS1, ADORA2B, ADRA1B, ADSS1, AFG2A, AFG3L1P, AFMID, AGBL4, AGTR1, AHI1, AHI1-DT, AIFM1, AIFM3, AIP,
AIRE, AKAP10, AKAP7, AKR7A2, AKTIP, ALAD, ALDH1A3, ALDH5A1, ALDOC, ALG10B, ALG11, ALG6, ALKBH6, ALOX5, ALPK1, AMIGO1, AMZ2P1, ANAPC16, ANAPC2, ANKDD1A, ANKEF1, ANKIB1, ANKK1, ANKRA2, ANKRD13D,
ANKRD18B, ANKRD18DP, ANKRD20A5P, ANKRD27, ANKRD29, ANKRD31, ANKRD33, ANKRD40, ANKRD49, ANKRD63, ANKS3, ANO5, ANXA11, ANXA4, AOX1, AP3B2, AP5M1, APH1B, APLF, APLP2, APMAP, APOBEC3D, APOD, APOOL, AQP3,
ARAP1, ARAP2, ARC, ARFGEF1, ARFRP1, ARHGAP12, ARHGAP26, ARHGAP40, ARHGAP9, ARID3A, ARID4A, ARID4B, ARL15, ARL2, ARL2-SNX15, ARL6, ARMC3, ARMC7, ARMH4, ARRDC4, ARSK, ASB13, ASTN2, ATF1, ATG10,
ATG12, ATG2A, ATG2B, ATG3, ATP1B2, ATP23, ATP5MC1, ATP5ME, ATP6V0D1, ATP6V1C2, AUNIP, AURKA, B3GALT2, B3GNT9, B4GALNT1, B4GALT7, B9D2, BABAM2, BANF1, BATF2, BBS4, BBS5, BCAM, BCAS3, BCAS4,
BCKDHA, BCKDHB, BCL2, BCO1, BCO2, BCRP2, BCS1L, BDKRB2, BEX3, BHLHE22, BHMT2, BICC1, BICRA, BIRC2, BLM, BLTP2, BLVRB, BMAL1, BMAL2, BMF, BMS1P4, BOLA3, BOLA3-DT, BORCS8, BORCS8-MEF2B,
BPHL, BPNT1, BRD9, BRINP1, BSCL2, BSN, BSN-DT, BST1, BST2, BTN3A1, BTN3A2, C11ORF48, C11orf52, C12orf56, C15orf40, C16orf86, C17orf67, C19orf44, C1orf220, C1orf87, C1QTNF6, C1R, C20orf96, C2CD3, C2orf72,
C3AR1, C3orf62, C5orf22, C8orf33, C8orf74, C8orf82, C9orf78, CABCOCO1, CACHD1, CACNB2, CACTIN-AS1, CADM1, CADM2, CAMK2N2, CAMKMT, CAMKV, CANT1, CAPN10, CAPN5, CAPS2, CARD14, CARMIL2, CARMIL3, CASK, CASS4,
CASTOR3P, CAT, CATSPERE, CATSPERT, CBY1, CCBE1, CCDC124, CCDC13, CCDC134, CCDC136, CCDC137, CCDC138, CCDC169, CCDC169-SOHLH2, CCDC171, CCDC178, CCDC180, CCDC181, CCDC24, CCDC28A, CCDC57, CCDC6, CCDC70, CCDC81, CCDC83,
CCL7, CCNA1, CCNE2, CCR4, CCRL2, CCS, CD163L1, CD24, CD68, CD69, CDC26, CDC6, CDHR1, CDK11A, CDK11B, CDK19, CDK5R2, CDKL2, CDPF1, CDV3, CEACAM1, CENATAC, CENPH, CENPK, CENPN,
CENPP, CENPQ, CEP104, CEP131, CEP162, CEP250, CEP41, CEP43, CEP44, CEP70, CEP76, CEP83, CETN3, CETP, CFAP119, CFAP144, CFAP221, CFAP263, CFAP276, CFAP43, CFAP44, CFAP65, CFAP68, CFAP69, CFAP90,
CFAP92, CFAP95, CFAP97, CFP, CGN, CHAC1, CHCHD10, CHCHD5, CHERP, CHFR, CHIC1, CHKA, CHMP4C, CHPF, CHRAC1, CHRNB4, CHST13, CHST6, CHTF8, CIAPIN1, CIMAP3, CIMIP2B, CIMIP5, CISH, CITED1,
CKMT2, CLBA1, CLDN1, CLDN15, CLIP3, CLMP, CLP1, CLPSL2, CLPTM1L, CLXN, CMC1, CMC4, CMPK2, CMTM2, CMTM4, CMYA5, CNIH3, CNKSR2, CNOT3, CNOT9, CNP, CNPY4, CNTFR, CNTROB, COA6,
COL21A1, COL24A1, COL25A1, COL6A1, COMMD10, COPG1, COQ9, CORO1B, COX5B, COX7A2, COXFA4L3, CPLANE2, CPSF4, CR1, CR1L, CRABP2, CREB3L1, CREG1, CRELD2, CRIP1, CRIP3, CRISPLD2, CRNDE, CROCC, CRYL1,
CSRNP3, CSRP2, CSTF1, CSTF2, CTDP1, CTH, CTNNBIP1, CTNS, CTSH, CXCL11, CXCR4, CYB561, CYB561D2, CYB5A, CYB5R1, CYB5R2, CYP26A1, CYP26B1, CYP2J2, CYP39A1, CYP46A1, CYP4V2, DAPK2, DBNDD1, DCAF12L1,
DCAF16, DDAH2, DDIT4L, DDX49, DDX54, DDX59, DDX60, DEF6, DEF8, DEGS2, DELE1, DEMA1, DENND2C, DENND6B, DEPDC5, DERL3, DEUP1, DFFB, DGAT2, DGCR6, DGCR6L, DHDH, DHODH, DHRS4L1, DHRS7B,
DHX35, DHX38, DHX57, DIRAS3, DIS3, DIS3L2, DISP2, DISP3, DLEU2, DLEU7, DLG3, DLL4, DLX1, DLX2, DLX3, DLX6, DMAC2L, DMGDH, DMRTA2, DNAAF11, DNAAF3, DNAAF8, DNAH12, DNAH6, DNAI3,
DNAJC10, DNAJC11, DNAJC17, DNAJC27, DNAJC27-AS1, DNAJC28, DNALI1, DOCK2, DOCK5, DOCK9, DOLK, DPH3, DPY19L2, DPY19L2P2, DPY19L2P3, DPY30, DRAM1, DRC2, DRC5, DRC7, DSCC1, DTWD1, DTWD2, DTX3L, DTX4,
DTYMK, DYNC2I1, DYNLRB1, DYNLRB2, DYNLT2, DYNLT5, E2F4, EBPL, ECD, ECPAS, ECT2L, EDF1, EEF1D, EEF1DP3, EEF1G, EEPD1, EFCAB10, EFCAB12, EFCAB13, EFCAB7, EFHC2, EFNA3, EFNA5, EGR1, EGR4,
EHHADH, EIF1AD, EIF4E1B, EIF4ENIF1, EIF5A, ELAPOR1, ELAVL2, ELFN2, ELOB, ELOVL1, ELOVL2, ELP4, EMC3, EMILIN2, EML5, EMSY, ENHO, ENKD1, ENO4, ENPP1, ENPP4, ENPP5, ENTPD3, ENTPD3-AS1, ENTR1,
EPCIP, EPG5, EPSTI1, ERAL1, ERBB3, ERCC6L2-AS1, ERICH6, ERLIN1, ERMAP, ERMARD, ERP29, ERVFRD-1, ESRRA, ESYT1, EVI2B, EVI5, EVX1, EXOC3, EXOC3-AS1, EXOC5, EXOSC7, F2RL2, F3, FA2H, FAHD2A,
FAIM2, FAM131C, FAM149A, FAM149B1, FAM161B, FAM181B, FAM184B, FAM201A, FAM222A, FAM229B, FAM24B, FAM24B-CUZD1, FAM3A, FAM3D, FAM47E-STBD1, FAM81A, FAM86C1P, FAM86EP, FAM86HP, FANCB, FANCD2, FANCM, FAXDC2, FBF1, FBLN7,
FBXL6, FBXO22, FBXO45, FBXO47, FCHSD1, FCSK, FDXR, FER1L5, FFAR4, FGF14-IT1, FGF18, FGFR2, FGGY, FHAD1, FHIP1B, FHL1, FIBCD1, FIRRM, FKBP15, FLCN, FLJ22184, FLJ30679, FLT3, FLT4, FLVCR2,
FLYWCH2, FMN1, FMO4, FNDC1, FOXA1, FOXD1, FOXM1, FOXO4, FOXRED2, FRA10AC1, FREM2, FREM3, FRMD8, FRMPD1, FRZB, FSD1, FTCDNL1, FTL, FUCA1, FUZ, FXYD6-FXYD2, FZD9, GADL1, GALNTL6, GAN,
GAREM1, GARIN5A, GAS2, GAS5, GATC, GBX1, GDF7, GDF9, GEM, GET3, GFPT2, GFRA2, GFRA3, GGACT, GINM1, GJC3, GK, GLB1L3, GLDC, GLIDR, GLIPR1L1, GLRX, GLT8D1, GM2A, GMDS,
GMFG, GMPPA, GNG4, GNMT, GNPTG, GOLT1B, GOT1, GPAM, GPATCH11, GPC4, GPC5, GPN3, GPR137B, GPR150, GPR152, GPR161, GPR162, GPR173, GPR27, GPR3, GPR63, GPR83, GPRASP3, GPT2, GREB1L,
GREM1, GRK3, GSDMD, GSTCD, GSTM2, GSTM4, GSTO2, GSTP1, GSTZ1, GSX1, GTF2F1, GTF2H2C, GTF2H2C_2, GTPBP10, GTSF1L, GUSBP5, GYS1, H2AC14, H2AC15, H2AC20, H2AC8, H2BC10, H2BC11, H2BC18, H2BC26,
H2BC6, H2BC9, H2BP1, HACL1, HADHA, HADHB, HAND1, HAND2, HAP1, HARS2, HAUS7, HCG11, HDAC1, HDAC11, HDAC3, HDHD2, HEBP1, HECTD2, HELZ, HERC3, HERC5, HES6, HHIPL1, HILPDA, HIP1,
HLF, HMGCLL1, HMMR, HMSD, HNRNPA1L2, HOATZ, HOMER2, HOPX, HORMAD2, HOXB13, HOXB2, HOXC9, HOXD11, HOXD13, HPCAL4, HS3ST3B1, HSD17B14, HSF1, HSPA6, HYAL3, ICAM1, IDH3A, IDH3B, IFI27L2, IFI44L,
IFIT1, IFIT2, IFITM1, IFRD1, IFT172, IFT22, IFT52, IFT56, IFT70A, IGFBPL1, IGSF9, IKZF1, IL10RA, IL12A, IL17D, IL33R, ILDR2, IMPA1, IMPDH1, ING2, INPP4B, INSR, INSYN2A, INTS12, INTU,
IPMK, IRAK1, IRF4, IRS2, IRS4, IRX3, ISL2, ITGA8, ITGAX, ITM2C, ITPR3, IZUMO1, JAK3, JPH1, JPH2, KANK1, KAZALD1, KBTBD4, KBTBD7, KCMF1, KCNA4, KCNB2, KCNE3, KCNF1, KCNH1,
KCNH4, KCNH6, KCNK5, KCNS1, KCNS2, KCNS3, KCTD13, KCTD14, KCTD19, KCTD21, KCTD5, KIAA0319, KIAA0319L, KIAA0753, KIAA0825, KIAA1191, KIF17, KIF24, KIF5A, KIF9, KIRREL2, KLHDC9, KLHL18, KLHL22, KLHL26,
KLHL32, KLRG1, KMT5C, KPTN, KREMEN2, KRIT1, KRT10-AS1, KRT80, L3MBTL4, LAGE3, LAMA2, LAMB2, LAMC3, LAMP2, LDHC, LEKR1, LEO1, LHFPL1, LHFPL5, LHX9, LIMA1, LIMD2, LIN28B, LINC00111, LINC00161,
LINC00265, LINC00460, LINC00471, LINC00486, LINC00597, LINC00954, LINC01530, LINC01558, LINC02872, LINC03033, LINS1, LIPT2, LKAAEAR1, LLGL2, LMBRD1, LMOD1, LOC100127983, LOC100128071, LOC100128252, LOC100128288, LOC100128398, LOC100128640, LOC100128822, LOC100129427, LOC100130093,
LOC100130275, LOC100130522, LOC100130855, LOC100130987, LOC100131289, LOC100131347, LOC100131366, LOC100132526, LOC100132707, LOC100133957, LOC100271836, LOC100287015, LOC100287216, LOC100287482, LOC100288069, LOC100288122, LOC100289178, LOC100379224, LOC100499227, LOC100505622, LOC100505681, LOC100505702, LOC100505715, LOC100505894, LOC100506033,
LOC100506178, LOC100506314, LOC100506385, LOC100506930, LOC100506994, LOC100507064, LOC100507300, LOC100507567, LOC100507589, LOC139201, LOC144481, LOC144486, LOC146336, LOC150776, LOC158376, LOC202781, LOC219347, LOC253039, LOC254128, LOC255512, LOC257358, LOC283194, LOC283481, LOC283683, LOC283856,
LOC284408, LOC284798, LOC285484, LOC285540, LOC285626, LOC286189, LOC338651, LOC338758, LOC375190, LOC375196, LOC375295, LOC387723, LOC399815, LOC400752, LOC400950, LOC439949, LOC441242, LOC442421, LOC554206, LOC595101, LOC641298, LOC643037, LOC643770, LOC644554, LOC646762,
LOC646851, LOC727710, LOC728084, LOC728323, LOC728613, LOC728743, LOC728752, LOC728819, LOC729156, LOC729234, LOC729852, LOC729911, LOC730102, LOC91149, LOC91450, LOXL1, LRCH3, LRFN2, LRFN3, LRGUK, LRRC14, LRRC34, LRRC37A3, LRRC40, LRRC41,
LRRC71, LRRIQ1, LRRK1, LRRK2, LRRN4, LRWD1, LSM7, LTC4S, LUZP2, LVRN, LYAR, LYPD5, LYPLA2, LYRM2, LYRM7, LYRM9, LYSMD1, MAGI2, MAGI3, MAN1B1, MAN2B2, MAN2C1, MANBA, MANEAL, MAP2K5,
MAP2K7, MAP3K13, MAP6, MAPK9, MAPKAPK3, MARK2P9, MATN3, MAU2, MBOAT2, MBOAT7, MCIDAS, MCM10, MCOLN3, MCPH1, MCRS1, MCTP1, MDH1, MEA1, MED1, MED11, MED16, MED25, MED29, MED7, MEF2B,
MEIOC, MELTF, METTL25, METTL26, METTL27, MFN1, MFSD1, MFSD2B, MGC16703, MGMT, MIAT, MID2, MIGA2, MIR1207, MIR1245A, MIR1245B, MIR132, MIR145, MIR152, MIR210, MIR221, MIR30D, MIR3173, MIR3200, MIR3619,
MIR3649, MIR3665, MIR3936HG, MIR4312, MIR4479, MIR4497, MIR4676, MIR4687, MIR4738, MIR4748, MIR4767, MIR4783, MIR4797, MIR4799, MIR580, MIR596, MIR628, MIR718, MIR760, MIR762, MIR9-2, MIR933, MISO1, MKX, MLF1,
MLXIPL, MMAA, MMACHC, MMP11, MMP17, MMP19, MMP7, MMUT, MN1, MNS1, MNX1, MOCOS, MOCS3, MOGAT1, MORN2, MOXD1, MPDU1, MPP2, MPV17L2, MPZL3, MRE11, MRM2, MROCKI, MRPL10, MRPL2,
MRPL20, MRPL39, MRPL43, MRPL57, MRPS12, MRPS21, MRPS23, MRPS27, MRPS7, MSH3, MSL3B, MT1F, MT1M, MT1X, MT3, MTCP1, MTFR2, MTG2, MTHFSD, MTIF2, MTMR11, MTMR7, MTRR, MTX1, MXD4,
MYCBP, MYCBP2, MYH16, MYLK, MYO5B, MYOZ2, N4BP2, NAA15, NAA80, NAP1L3, NAPRT, NCAPD2, NCK1, NCOA7, NDN, NDOR1, NDUFA1, NDUFA11, NDUFAF1, NDUFAF3, NDUFB9, NDUFS3, NEBL, NECAP1, NECTIN1,
NEFM, NEMF, NEMP2, NENF, NEURL1, NEURL1B, NEURL3, NEURL4, NGDN, NGLY1, NHLRC1, NHSL2, NIBAN3, NICN1, NIPA1, NIPBL, NKAPL, NKD1, NLRC3, NMBR, NME6, NMU, NMUR1, NOL4, NOL8,
NOP14-AS1, NOVA1, NPB, NPHP4, NR0B1, NR1H2, NR4A3, NSL1, NTF3, NTSR1, NUDT1, NUDT17, NUDT5, NUDT6, NUP188, OAF, OFD1, OGDH, OGFOD3, OLFML2A, OLIG1, OPHN1, OPLAH, OSBP2, OSCP1,
OTUB2, OTUD3, OTULINL, OXSM, PA2G4P4, PACSIN3, PADI2, PAK6-AS1, PALM2AKAP2, PAN2, PAPOLB, PAPSS2, PAQR5, PARP10, PASK, PBX4, PC, PCBD2, PCBP1, PCBP4, PCDH15, PCDH19, PCDHA3, PCDHA4, PCDHA7,
PCDHGA3, PCDHGA4, PCDHGA6, PCDHGA7, PCDHGA9, PCDHGB1, PCDHGB2, PCDHGB3, PCDHGB4, PCDHGB5, PCDHGB6, PCID2, PCIF1, PCNX1, PCSK4, PCYOX1, PDE8B, PDGFRB, PDK1, PDK3, PDSS2, PDX1, PDXDC2P, PDZRN4, PEAK3,
PECR, PEG10, PELO, PEMT, PER3, PEX1, PEX11A, PEX11G, PEX12, PEX26, PEX5L, PEX7, PF4, PFKM, PHB1, PHC1, PHF11, PHF24, PHF7, PHKG1, PHPT1, PIAS3, PIAS4, PIEZO2, PIGA,
PIGB, PIGF, PIGK, PIGU, PIGX, PIK3AP1, PIK3R2, PIMREG, PIPOX, PITX3, PKD1L1, PKDCC, PKHD1L1, PLA1A, PLA2G15, PLA2G4C, PLAAT1, PLAC8, PLAG1, PLCD3, PLCD4, PLCE1, PLD2, PLEK2, PLEKHG6,
PLEKHH1, PLOD2, PLOD3, PLPPR1, PLPPR5, PLS1, PLVAP, PM20D1, PMCH, PMPCA, PMS1, PMS2P1, PMVK, PNMA8A, PNO1, PODNL1, POLD4, POLK, POLL, POLR3F, POM121C, POMT2, POP4, POP5, PORCN,
PPCS, PPFIBP2, PPIL3, PPM1J, PPP1R36, PPP1R3C, PPP1R3G, PPP1R42, PRDM10-DT, PRDX5, PRELID2, PREPL, PRKAA2, PRKAB1, PRKAB2, PRKACB, PRKCD, PRMT5, PRORSD1P, PROSER3, PROX1, PRR29, PRSS12, PRUNE2, PSMA7,
PSMC4, PSMC5, PSMD5, PSME3, PTCD1, PTCD2, PTER, PTGR3, PTH2R, PTMS, PTPN18, PTPN23, PTPN5, PTTG1, PUS3, PUS7L, PXMP2, PXYLP1, PYCR1, QTGAL, RAB11FIP4, RAB19, RAB1B, RAB20, RAB27B,
RAB2B, RAB36, RAB4B, RAB4B-EGLN2, RAB5B, RAB6B, RAB6D, RABEPK, RABGGTA, RABL2B, RAD51AP2, RAD9A, RAET1G, RANBP2, RAPGEF5, RAPGEF6, RARG, RASGRF2, RASL11B, RASSF10, RASSF5, RASSF6, RAVER1, RAX, RB1CC1,
RBBP5, RBM42, RCBTB1, RCE1, RCN1, RDM1, REC8, RECQL, REEP2, RERG, RETREG3, REV3L, RGN, RGS10, RGS16, RGS2, RGS22, RGS9, RHBDD1, RHCG, RHNO1, RHOBTB1, RHOD, RHOH, RHOQ,
RHOT1, RHPN1, RHPN2, RIC8A, RIC8B, RICTOR, RIIAD1, RINL, RIPOR2, RLN2, RMI2, RNF113A, RNF138P1, RNF139, RNF167, RNF170, RNF181, RNF182, RNF216, RNF25, RNF32, RNF32-DT, RNF43, RNGTT, RNLS,
RNU11, RNU4ATAC, RNU6ATAC, ROGDI, ROPN1L, ROR2, RPA1, RPAP3, RPF2, RPL26L1, RPL7, RPN1, RPP25L, RPP40, RPRM, RPRML, RPS25, RPS6KA2, RPS6KA4, RPS6KB1, RPUSD1, RRP9, RSAD2, RSPH4A, RTN1,
RTP4, RUFY4, RXFP1, RXFP3, S100A3, SACK1B, SANBR, SARS2, SCN9A, SCNM1, SCPEP1, SDF2, SDHAF2, SDHAP3, SDHD, SEC16A, SEC24C, SEC61A2, SELENOF, SEMA3C, SEMA4F, SEMA5B, SEMA6A, SEMA7A, SENP1,
SENP3, SENP3-EIF4A1, SEPSECS, SERF2, SERGEF, SERHL, SERHL2, SERP2, SERPINB9P1, SESN3, SETD2, SETDB1, SF3B6, SFRP4, SFXN4, SGCE, SGSH, SH2B1, SH2D5, SH3BP1, SH3GL2, SH3RF2, SHANK3, SHARPIN, SHH,
SHISAL2A, SHKBP1, SHOX2, SIDT2, SIRPA, SIRT2, SIRT5, SLC12A5, SLC12A9, SLC13A5, SLC18B1, SLC19A3, SLC25A10, SLC25A11, SLC25A14, SLC25A19, SLC25A21, SLC25A27, SLC25A39, SLC25A46, SLC25A48, SLC25A5-AS1, SLC25A53, SLC26A11, SLC26A2,
SLC26A6, SLC26A7, SLC30A6, SLC33A2, SLC35A4, SLC35B1, SLC35E2B, SLC35F1, SLC38A12, SLC38A9, SLC40A1, SLC41A1, SLC44A3, SLC46A1, SLC49A3, SLC4A11, SLC4A4, SLC52A2, SLC60A2, SLC66A1, SLC66A1LP, SLC68A1, SLC6A17, SLC71A1, SLC9B1,
SLEAR, SLF1, SLFN12, SLFN12L, SLFN13, SLIRP-OT1, SLIT3, SLMAP, SMG7-AS1, SMIM20, SMIM26, SMIM5, SMIM8, SMOC1, SMPD2, SMPDL3B, SMUG1, SMYD2, SMYD5, SNAI3, SNAI3-AS1, SNAP23, SNED1, SNF8, SNORA14B,
SNORA67, SNORA71A, SNORD110, SNORD20, SNORD27, SNORD50B, SNORD54, SNORD58C, SNORD59A, SNRNP200, SNRNP40, SNRPD2, SNRPD3, SNTA1, SNX10, SNX24, SNX32, SOCS1, SOSTDC1, SP2, SP6, SPAG7, SPATA2, SPATA24, SPATA32,
SPATA33, SPDYA, SPINT2, SPMIP4, SPOCD1, SPON1, SPPL2B, SRBD1, SRCAP, SRGAP3, SRI, SRP54, SRP72, SRSF11, SSNA1, SSU72, ST14, ST3GAL1, STAC, STAG3L4, STARD5, STK11IP, STK3, STK36, STK40,
STRA13, STRADB, STX4, STXBP5, SUOX, SUPT3H, SUPT4H1, SURF2, SUSD3, SVIL, SYCE2, SYF2, SYN1, SYNC, SYNPO2, SYPL2, SYT12, SYT2, SYT3, SYTL2, SYTL3, SYVN1, TAC1, TACC3, TACR3,
TADA2B, TAF12, TAF2, TAF5L, TAF6L, TAPBPL, TATDN1, TATDN3, TBC1D1, TBC1D16, TBC1D2, TBC1D24, TBC1D30, TBC1D8B, TBL2, TBX20, TCF7, TEC, TEDC2, TEF, TEFM, TENT5B, TESC, TFAP2E, TFCP2L1,
TGFA, TGIF1, THAP10, THAP12, THAP7-AS1, THAP8, THBD, THNSL1, THOC1, THOC3, THOC5, THOC7, THRB, THSD1P1, THYN1, TIAM1, TIGD6, TIGD7, TIMELESS, TIMM29, TIMM8B, TIRAP, TK1, TLE2, TLE5,
TLR2, TM9SF1, TM9SF2, TMCO4, TMEM108, TMEM117, TMEM121B, TMEM126B, TMEM128, TMEM138, TMEM143, TMEM147, TMEM161B, TMEM169, TMEM179B, TMEM203, TMEM204, TMEM208, TMEM230, TMEM232, TMEM272, TMEM273, TMEM52, TMEM53, TMEM54,
TMEM59L, TMEM67, TMEM86A, TMEM87A, TMEM8B, TMTC3, TNFRSF13C, TNFSF9, TNK2, TNRC6B, TOB2P1, TOLLIP, TOM1L1, TOMM20L, TOP3A, TOR1A, TPGS1, TPRG1L, TRAF6, TRAM1L1, TRAPPC1, TRAPPC2, TRAPPC2B, TRERF1, TRIAP1,
TRIM45, TRIM47, TRIM6-TRIM34, TRIOBP, TRIP13, TRIP6, TRMO, TROAP, TRPC4, TRPV4, TSACC, TSC2, TSEN2, TSPAN15, TSPAN33, TSR3, TTC23L, TTC29, TTC9, TTLL1, TTLL13, TTLL7, TUBAL3, TUBD1, TUBG1,
TUFM, TUT4, TWIST1, TWNK, TXLNB, TXNDC17, TYK2, TYMSOS, TYRO3, UBA7, UBE2D4, UBE2I, UBE3C, UBL5, UBXN2A, UBXN8, UCHL5, UCN2, UCP2, ULBP2, ULK3, UNC93B1, UPK3A, UQCR10, UQCR11,
UQCRC2, USE1, USP2, USP20, USP39, USP46, USP51, UST, UTP15, UTP4, UVSSA, VAT1L, VAV2, VCAM1, VMO1, VPS13B, VPS26B, VPS28, VPS33A, VPS45, VPS50, VPS53, VRK3, VSIR, VSTM2L,
VTRNA1-1, VTRNA1-3, VWA3B, WARS2, WASH2P, WASHC2A, WASHC2EP, WASL, WDPCP, WDR17, WDR45, WDR5, WDR54, WDR89, WDR90, WDR93, WDSUB1, WHRN, WIF1, WIPI2, WSB2, XAB2, XK, XPC, XYLT1,
YIPF1, YRDC, ZBBX, ZBED8L, ZBTB45, ZBTB49, ZBTB8B, ZC3H3, ZCCHC12, ZCCHC17, ZDHHC1, ZDHHC12, ZDHHC16, ZDHHC17, ZDHHC23, ZDHHC3, ZDHHC8BP, ZFP28, ZFP3, ZFP37, ZFP69, ZHX2, ZIK1, ZKSCAN2, ZKSCAN8,
ZMYND10, ZNF10, ZNF112, ZNF132, ZNF141, ZNF142, ZNF174, ZNF18, ZNF20, ZNF214, ZNF217, ZNF221, ZNF239, ZNF260, ZNF285, ZNF286A, ZNF300, ZNF302, ZNF321P, ZNF324, ZNF324B, ZNF334, ZNF354B, ZNF354C, ZNF382,
ZNF408, ZNF419, ZNF420, ZNF432, ZNF440, ZNF461, ZNF467, ZNF468, ZNF470, ZNF48, ZNF501, ZNF510, ZNF514, ZNF525, ZNF527, ZNF528, ZNF529, ZNF546, ZNF547, ZNF561, ZNF566, ZNF57, ZNF571, ZNF573, ZNF576,
ZNF577, ZNF582, ZNF584, ZNF585A, ZNF585B, ZNF594, ZNF600, ZNF611, ZNF613, ZNF614, ZNF630, ZNF653, ZNF658, ZNF660, ZNF675, ZNF677, ZNF700, ZNF701, ZNF724, ZNF747, ZNF75A, ZNF75D, ZNF76, ZNF775, ZNF780B,
ZNF783, ZNF785, ZNF79, ZNF791, ZNF793, ZNF804A, ZNF804B, ZNF81, ZNF813, ZNF815P, ZNF833P, ZNF837, ZNF845, ZNF853, ZNF875, ZNF883, ZNG1C, ZNG1E, ZNHIT1, ZNRF2P2, ZSCAN22, ZSCAN23, ZSCAN32, ZSWIM2, ZZEF1
